# Glycosaminoglycan degradation

Organism: Homo sapiens
Source: Harmonizome dataset WikiPathways Pathways 2024
Set type: pathway
Association: protein-pathway associations from curated pathways
Measurement: association by literature curation

Genes (17):
HYAL1, ARSB, IDUA, IDS, NAGLU, HEXA, GUSB, HPSE, HGSNAT, HPSE2, GLB1, HEXB, GNS, HYAL2, SGSH, GALNS, HYAL4

Link: https://www.wikipathways.org/pathways/WP4815.html
